Organism: Homo sapiens
Source: ChEA3 tissue library, skin
Content: genes co-expressed with the factor in samples of this tissue

Co-expressed genes (300):
EEF1A1P8, BICC1, RP11-288E14.2, LILRA2, SEC22B, CTTN, FTLP3, RP11-553P9.1, EEF1GP1, SAR1A, DPYSL2, EEF1A1P14, IFITM2, CHP1, RPS16P9, FTLP2, C6orf62, GLRXP3, FKBP1C, RP11-64K7.1, CAPZA1, SPCS2P4, ACTG1P11, ACTG1P2, EEF1A1P28,
CYP3A43, TMEM263, RP11-111F16.2, RAP2B, ANXA2P3, CTD-2063L20.1, NDUFV2P1, RP11-439L8.2, ANXA2P1, TMSB4XP4, LYL1, EEF1A1P38, EEF1A1P22, RP11-466F5.6, RP11-9D8.1, CTC-543D15.1, RP11-169K16.8, ZDHHC8BP, AC018738.2, ANXA2P2, RP11-229P13.2, FAM114A1, PSME2P2, EEF1A1P36, HSP90AA6P,
PTEN, RPL7P47, TAPBP, SKP1, GAPDHP72, SRP14, EEF1A1P2, CNP, RPL7P6, MARCKS, ACOXL, RP11-85G20.2, RP11-100N21.1, TLK1, RPSAP53, C1GALT1C1, RPL3P8, RP11-234B24.6, CSNK1A1, DNAJC3, TMEM35B, NPM1P33, RP11-49K24.6, GAPDHP69, VAMP5,
RPL15P20, LSM12, RPL15P18, RP11-490K7.1, RP11-566K19.12, PRXL2C, RP11-611O2.3, PHACTR2, TSPYL1, GAPDHP38, DMBT1L1, EEF1A1P9, EEF1A1P29, RPL3P3, EEF1A1P19, SLC25A5P1, EEF1A1P25, MIER1, EEF1A1P33, RPL5P1, RP11-175P19.2, SRSF6, SLC22A11, EEF1A1P34, AC006386.1,
AC012005.1, FNIP1, GAPDHP65, RPL3P7, RPL15P2, RPL21P7, RP11-665C16.9, FTL, TWSG1, CAMK2D, PIP4K2A, RPL7P8, PSG10P, RP11-778D9.4, RP11-134K1.2, SIGLEC11, CFAP97D1, STRN3, RP11-267J23.1, RP11-208P4.1, EIF4EP2, ARF4, RPL3P1, IAPP, MARCKSL1P2,
SVOP, PHKG1, GAPDHP21, GLRA3, FTLP5, EXOC3L2, MEIS1, RPL3P5, PPP1CB, SDHD, MRPS36P1, RP11-278L15.6, TTC39C, RP11-12M9.4, RPS6P20, RPL5P8, RP11-69L16.5, EEF1A1P42, RP11-362F19.2, SLAMF6, RP11-745O10.4, PAFAH1B2, FAM171B, CHURC1-FNTB, SLC30A2,
CDC42P3, CRTAM, HSPA8P1, OTUD6A, RND3, CNBD2, GAPDHP70, RPS3AP49, CIROZ, RP11-153I24.5, NR1I3, GLRX, ADRA1A, CLEC4C, DEMA1, NOS2P3, AC063976.7, ACTG1P21, NBPF17P, GAPDHP71, RPS27L, AC110926.4, SCN11A, ACTBP11, MKRN9P,
RWDD2B, CCDC158, CD44, AC010886.2, TXLNA, SEC31A, BANF1P3, EEF1A1P26, PRSS40A, RP5-988G15.1, NPM1P5, AC016712.1, GAPDHP73, LRTM1, GLT8D2, ZNF969P, STAT2, SLC48A1, WASHC3, PDILT, ACTBP1, CYP17A1, RAET1K, NPM1P42, GAPDHP1,
RPL5P17, RP11-247I13.3, PDXDC2P, BSND, RPL21P129, SLC36A3, MORF4L1, GAPDHP74, CSTL1, RUNX1T1, CACUL1, CTD-2158P22.1, RP11-302I18.1, RPL36AP15, ARL6IP5, SLC30A7, CAGE1, RP11-378G13.2, GAPDHP64, POLN, COLGALT1, PKIG, RPL10P3, RPL21P127, RP11-113D6.10,
NDUFA6, HMGB1P39, MDS2, TOR1AIP2, ATP5F1EP2, MYT1L, AC067945.3, ONECUT3, NPM1P6, BCL2L15, BEX3, RP11-488L18.1, Z97634.3, CCDC27, RP11-114H7.1, FOXL2NB, OTOA, RP11-809N15.3, ACTBP2, RP11-353H3.1, EEF1A1P30, SYNPO2L, RBMS3, RP11-113A11.1, AC007325.1,
URGCP-MRPS24, SRPRB, RP11-407P2.1, WASHC2EP, PRDX3, HSPB3, YWHAQP5, USP9YP3, NDUFB6, CNOT9, MAPK1IP1L, AQP6, MTND4P30, RP11-648O15.1, CH17-12M21.1, CTC-260F20.3, CYP8B1, SNTG1, RP11-229M1.2, ARHGAP1, RPL7P33, RP11-26H16.1, SLC16A4, TAF9, TMIGD2,
RNASEK-C17orf49, DOCK8-AS1, RSPH10B2, KCNA7, RPL5P29, ACTBP14, TLR10, AXL, NLRP12, MISO1, AC079834.1, UNGP1, ZIM3, ECI2, RP11-330L19.2, KCTD19, BOLL, PSMA3, MTPAP, ZNF385C, SLC39A11, CRYZL1, OSTC, COX7A1, GP2

Transcription factor: ARID5B (AT-rich interaction domain 5B)
